TMEM179B (Homo sapiens): relations recorded in curated interaction databases

TMEM179B interacts with ADGRG5 (BioGRID) [PMID 33961781]; ADIPOQ (IntAct/BioGRID) [PMID 32296183]; APOL2 (IntAct) [PMID 32296183]; BCL2L2 (IntAct) [PMID 32296183]; BCL2L2-PABPN1 (IntAct) [PMID 32296183]; BTN2A2 (IntAct/BioGRID) [PMID 32296183]; C1QL4 (IntAct/BioGRID) [PMID 32296183]; C2CD2L (IntAct/BioGRID) [PMID 32296183]; C3orf52 (IntAct/BioGRID) [PMID 32296183]; CANX (BioGRID) [PMID 33961781, 35271311]; CCDC167 (IntAct/BioGRID) [PMID 32296183]; CCL3L1 (IntAct/BioGRID) [PMID 32296183]; CCL3L3 (IntAct/BioGRID) [PMID 32296183]; CCL4 (IntAct/BioGRID) [PMID 32296183]; CCL4L1 (IntAct/BioGRID) [PMID 32296183]; CCL4L2 (IntAct/BioGRID) [PMID 32296183]; CD68 (IntAct/BioGRID) [PMID 32296183]; CHRM4 (BioGRID) [PMID 33961781]; CHRNA4 (BioGRID) [PMID 33961781]; CLCA4 (BioGRID) [PMID 32296183]; CLCN7 (IntAct/BioGRID) [PMID 32296183]; CLDN1 (IntAct/BioGRID) [PMID 32296183]; CLDN6 (IntAct/BioGRID) [PMID 32296183]; CLRN2 (BioGRID) [PMID 33961781]; CTXN3 (IntAct/BioGRID) [PMID 32296183].
TMEM179B interacts with CYB561 (IntAct/BioGRID) [PMID 32296183]; DDX39A (BioGRID) [PMID 32393512]; DERL3 (IntAct/BioGRID) [PMID 32296183]; ENTREP1 (IntAct/BioGRID) [PMID 26186194, 28514442, 33961781]; ENTREP3 (IntAct/BioGRID) [PMID 28514442]; ERGIC3 (IntAct/BioGRID) [PMID 32296183]; FAM163A (IntAct/BioGRID) [PMID 32296183]; FATE1 (IntAct/BioGRID) [PMID 32296183]; FCER1G (BioGRID) [PMID 32296183]; FXYD3 (IntAct/BioGRID) [PMID 32296183]; GALNT15 (IntAct/BioGRID) [PMID 32296183]; GKN1 (IntAct/BioGRID) [PMID 32296183]; GOLIM4 (BioGRID) [PMID 33961781]; GPHB5 (IntAct) [PMID 32296183]; GPR151 (IntAct/BioGRID) [PMID 32296183]; GPR21 (IntAct/BioGRID) [PMID 28514442, 33961781]; GPR52 (BioGRID) [PMID 26186194, 33961781]; GUCA2A (IntAct/BioGRID) [PMID 32296183]; HNRNPR (BioGRID) [PMID 22939629]; HNRNPUL1 (BioGRID) [PMID 22939629]; HTR3C (BioGRID) [PMID 26186194, 33961781]; IGFBP5 (IntAct/BioGRID) [PMID 32296183]; ITM2A (IntAct) [PMID 32296183]; KCNK18 (BioGRID) [PMID 33961781]; KRTAP12-2 (IntAct/BioGRID) [PMID 32296183].
TMEM179B interacts with KTN1 (IntAct/BioGRID) [PMID 32296183]; LGALS3 (BioGRID) [PMID 26186194, 33961781]; LRP10 (IntAct/BioGRID) [PMID 32296183]; LRRC8B (IntAct/BioGRID) [PMID 28514442, 33961781]; LYG1 (IntAct/BioGRID) [PMID 32296183]; MARCHF2 (IntAct/BioGRID) [PMID 32296183]; MFSD5 (IntAct/BioGRID) [PMID 32296183]; MFSD6 (IntAct/BioGRID) [PMID 32296183]; NKAIN1 (BioGRID) [PMID 33961781]; NMUR2 (BioGRID) [PMID 33961781]; OR10H2 (BioGRID) [PMID 33961781]; OR10S1 (BioGRID) [PMID 33961781]; OR4N2 (BioGRID) [PMID 33961781]; OR4Q3 (BioGRID) [PMID 33961781]; OR52I1 (BioGRID) [PMID 33961781]; PLN (IntAct/BioGRID) [PMID 32296183]; PTGIR (IntAct/BioGRID) [PMID 28514442, 33961781]; PTPN1 (BioGRID) [PMID 33961781]; RGS9BP (BioGRID) [PMID 33961781]; SCAMP1 (BioGRID) [PMID 33961781]; SERP2 (IntAct/BioGRID) [PMID 32296183]; SIDT2 (BioGRID) [PMID 33961781]; SLC1A1 (IntAct/BioGRID) [PMID 32296183]; SLC22A1 (BioGRID) [PMID 31318583]; SLC39A8 (IntAct/BioGRID) [PMID 28514442, 33961781].
TMEM179B interacts with SLC47A1 (BioGRID) [PMID 33961781]; SLC52A1 (IntAct/BioGRID) [PMID 32296183]; SLC7A14 (BioGRID) [PMID 33961781]; SMIM5 (BioGRID) [PMID 33961781]; STEAP3 (BioGRID) [PMID 33961781]; STX8 (IntAct/BioGRID) [PMID 32296183]; TM4SF18 (IntAct/BioGRID) [PMID 28514442]; TM4SF19 (IntAct/BioGRID) [PMID 32296183]; TMC4 (BioGRID) [PMID 33961781]; TMEM107 (IntAct/BioGRID) [PMID 28514442, 33961781]; TMEM14A (IntAct/BioGRID) [PMID 32296183]; TMEM214 (BioGRID) [PMID 33961781]; TMEM236 (IntAct/BioGRID) [PMID 32296183]; TMEM237 (IntAct/BioGRID) [PMID 32296183]; TMEM242 (IntAct/BioGRID) [PMID 32296183]; TMEM47 (IntAct/BioGRID) [PMID 32296183]; TMX1 (IntAct/BioGRID) [PMID 28514442]; TRARG1 (BioGRID) [PMID 32296183]; TSPAN16 (BioGRID) [PMID 33961781]; TTYH1 (BioGRID) [PMID 33961781]; UPK1A (IntAct/BioGRID) [PMID 28514442]; ZDHHC9 (BioGRID) [PMID 33961781].